adult posterior hindgut
Drosophila melanogaster, FlyBase phenotype annotations (phenotypic class, or the anatomical structure affected)

Posterior-most region of the adult hindgut. It consists of a broadly expanded rectal sac (rectal ampulla) that tapers posteriorly to the narrow rectum proper, terminating at the anus. Protruding from the walls into the lumen of the rectal sac are two pairs of conical rectal papillae.

Identifier: FBbt:00003144
Synonyms: adult rectum; posterior intestine
Parent terms: is a rectum; part of adult hindgut

Genes whose perturbation gives this phenotype (2):
- per (period): per<01> PMID:10662674
- tim (timeless): tim<01> PMID:10662674
